# Nephrogenic diabetes insipidus

Organism: Homo sapiens
Source: Human Phenotype Ontology gene annotations

A form of diabetes insipidus caused by failure of the kidneys to respond to vasopressin (AVP).

Genes with this phenotype in their diseases (8):
- AQP2 (aquaporin 2): diabetes insipidus, nephrogenic, autosomal (OMIM:125800); Arginine vasopressin resistance (ORPHA:223, obligate)
- ARL6 (ARF like GTPase 6): Bardet-Biedl syndrome 1 (OMIM:209900)
- AVPR2 (arginine vasopressin receptor 2): Arginine vasopressin resistance (ORPHA:223, obligate); diabetes insipidus, nephrogenic, X-linked (OMIM:304800, 20/20)
- BBS1 (Bardet-Biedl syndrome 1): Bardet-Biedl syndrome 1 (OMIM:209900)
- CCDC28B (coiled-coil domain containing 28B): Bardet-Biedl syndrome 1 (OMIM:209900)
- CRLS1 (cardiolipin synthase 1): combined oxidative phosphorylation deficiency 57 (OMIM:620167, 1/4)
- VIPAS39 (VPS33B interacting protein, apical-basolateral polarity regulator, spe-39 homolog): arthrogryposis, renal dysfunction, and cholestasis 2 (OMIM:613404, occasional); Arthrogryposis-renal dysfunction-cholestasis syndrome (ORPHA:2697, occasional)
- VPS33B (VPS33B late endosome and lysosome associated): arthrogryposis, renal dysfunction, and cholestasis 1 (OMIM:208085, occasional); Arthrogryposis-renal dysfunction-cholestasis syndrome (ORPHA:2697, occasional)

Identifier: HP:0009806
Parent terms: is a Diabetes insipidus
